positive regulation of nuclear migration during mitotic telophase
Schizosaccharomyces pombe, Gene Ontology annotations

Any process that activates or increases the frequency, rate or extent of nuclear migration during mitotic telophase.

Identifier: GO:1902854
Synonyms: up regulation of nuclear migration during mitotic telophase; up-regulation of nuclear migration during mitotic telophase; upregulation of nuclear migration during mitotic telophase
Parent terms: is a positive regulation of nuclear migration along microtubule; is a regulation of nuclear migration during mitotic telophase
Regulates: positively regulates nuclear migration during mitotic telophase
Aspect: biological process
Evidence codes: IMP mutant phenotype

Genes annotated directly (1):
- sid2 (serine/threonine protein kinase (NDR family) Sid2): involved in, IMP PMID:23087209
